# seam cell morphology variant

Organism: Caenorhabditis elegans
Source: WormBase phenotype annotations

Animals exhibit variations in the structure, organization or placement of the population of the lateral, alae-producing epithelial cells (seam cells), compared to that observed in control animals.

Genes whose perturbation gives this phenotype (32):
- arx-3 (Actin-related protein 2/3 complex subunit): (RNAi) WBPaper00056424
- mom-2 (Protein mom-2): (RNAi) WBPaper00056424
- let-19 (Mediator of RNA polymerase II transcription subunit 13): (RNAi) WBPaper00056424
- snx-1 (PX domain-containing protein): (RNAi) WBPaper00031898
- let-413 (PDZ domain-containing protein;Protein Scribble homolog let-413): (RNAi) WBPaper00056424
- tbc-3 (Rab-GAP TBC domain-containing protein): (RNAi) WBPaper00031898
- tat-5 (Phospholipid-transporting ATPase;putative phospholipid-transporting ATPase tat-5): (RNAi) WBPaper00031898
- lin-26 (Transcription factor lin-26): (RNAi) WBPaper00056424
- snx-3 (Sorting nexin-3): (RNAi) WBPaper00031898
- mlc-4 (Myosin regulatory light chain): (allele) WBPaper00003624
- arx-1 (Actin-related protein 3): (RNAi) WBPaper00056424
- aps-1 (AP complex subunit sigma): (RNAi) WBPaper00056424
- ceh-43 (Homeobox domain-containing protein;Homeobox protein ceh-43): (RNAi) WBPaper00056424
- pop-1 (Protein pop-1): (RNAi) WBPaper00056424
- die-1 (C2H2-type domain-containing protein): (RNAi) WBPaper00056424
- pha-4 (Defective pharyngeal development protein 4): (RNAi) WBPaper00056424
- aph-1 (Gamma-secretase subunit aph-1): (RNAi) WBPaper00056424
- pal-1 (Homeobox protein pal-1): (RNAi) WBPaper00056424
- elt-1 (GATA-type domain-containing protein;Transcription factor elt-1): (RNAi) WBPaper00056424
- vps-26 (Vacuolar protein sorting-associated protein 26): (RNAi) WBPaper00031898
- mon-2 (Monensin-resistant homolog 2): (RNAi) WBPaper00031898
- lag-1 (Suppressor of hairless protein homolog): (RNAi) WBPaper00056424
- C28A5.t2 (tRNA-Arg): (RNAi) WBPaper00056424
- gapr-1 (Rho-GAP domain-containing protein): (RNAi) WBPaper00056424
- vps-35 (Vacuolar protein sorting-associated protein 35): (RNAi) WBPaper00031898
- vps-29 (Vacuolar protein sorting-associated protein 29): (RNAi) WBPaper00031898
- nuaf-7 (Protein arginine methyltransferase NDUFAF7 homolog, mitochondrial): (RNAi) WBPaper00031898
- T16H12.9 (uncharacterized protein): (RNAi) WBPaper00031898
- pad-1 (Protein pad-1): (RNAi) WBPaper00031898
- ulp-2 (Ubiquitin-like protease 2;Ubiquitin-like protease family profile domain-containing protein): (RNAi) WBPaper00048594
- mdf-2 (HORMA domain-containing protein;Mitotic spindle assembly checkpoint protein MAD2A): (allele) WBPaper00037616
- grh-1 (GRHL1/CP2 C-terminal domain-containing protein;Grainyhead-like protein 1 homolog;Grh/CP2 DB domain-containing protein): (RNAi) WBPaper00056424

Identifier: WBPhenotype:0002176
Parent terms: is a epithelial cell morphology variant
